histone H3K14 deacetylase activity, hydrolytic mechanism
Schizosaccharomyces pombe, Gene Ontology annotations

Catalysis of the reaction: histone H3 N6-acetyl-L-lysine (position 14) + H2O = histone H3 L-lysine (position 14) + acetate. This reaction represents the removal of an acetyl group from lysine at position 14 of the histone H3 protein.

Identifier: GO:0031078
Synonyms: histone deacetylase activity (H3-K14 specific); histone H3-K14 deacetylase activity
Parent terms: is a histone H3K deacetylase activity; is a histone deacetylase activity, hydrolytic mechanism
Aspect: molecular function
Evidence codes: EXP inferred from experiment; IMP mutant phenotype

Genes annotated directly (2):
- clr6 (class 1 histone deacetylase Clr6): enables, IMP (has input hht1) PMID:11884604; IMP (has input hht3) PMID:11884604; IMP (has input hht2) PMID:11884604; EXP PMID:12773392
- clr3 (class 2 histone deacetylase Clr3): enables, IMP (has input hht1) PMID:11884604; IMP (has input hht3) PMID:11884604; IMP (has input hht2) PMID:11884604; EXP (part of epigenetic regulation of gene expression) PMID:16079916
